GO0070382 exocytic vesicle
Mus musculus, miEAA, miRWalk GO mature

microRNAs (9):
- mmu-miR-425-5p
- mmu-miR-301b-3p
- mmu-miR-324-3p
- mmu-miR-362-5p
- mmu-miR-19b-3p
- mmu-miR-340-5p
- mmu-miR-136-5p
- mmu-miR-181a-5p
- mmu-miR-15a-5p
